Set: Subcutaneous_adipose_tissue
Species: Homo sapiens
Database: Enrichr library Jensen TISSUES
Set type: genes or proteins expressed in a tissue or cell type
Resource: http://tissues.jensenlab.org/

Genes (29):
- ACACA (acetyl-CoA carboxylase alpha)
- ADIPOR1 (adiponectin receptor 1)
- ADIPOR2 (adiponectin receptor 2)
- ADRB3 (adrenoceptor beta 3)
- AFF4 (ALF transcription elongation factor 4)
- AGPAT2 (1-acylglycerol-3-phosphate O-acyltransferase 2)
- CIDEC (cell death inducing DFFA like effector c)
- CTBP2 (C-terminal binding protein 2)
- DLK1 (delta like non-canonical Notch ligand 1)
- EMC8 (ER membrane protein complex subunit 8)
- FABP4 (fatty acid binding protein 4)
- FASN (fatty acid synthase)
- FNDC5 (fibronectin type III domain containing 5)
- FTO (FTO alpha-ketoglutarate dependent dioxygenase)
- ITLN1 (intelectin 1)
- LEPR (leptin receptor)
- LIPE (lipase E, hormone sensitive type)
- LPIN1 (lipin 1)
- LPL (lipoprotein lipase)
- LYPLAL1 (lysophospholipase like 1)
- NAMPT (nicotinamide phosphoribosyltransferase)
- PNPLA2 (patatin like domain 2, triacylglycerol lipase)
- PPARGC1A (PPARG coactivator 1 alpha)
- RBP4 (retinol binding protein 4)
- RETN (resistin)
- SERPINA12 (serpin family A member 12)
- UBE2D1 (ubiquitin conjugating enzyme E2 D1)
- UCP1 (uncoupling protein 1)
- UCP2 (uncoupling protein 2)
